# GP5

Organism: Homo sapiens
Source: miEAA, miRTarBase mature

microRNAs (54):
hsa-miR-4539, hsa-miR-3122, hsa-miR-149-3p, hsa-miR-30c-1-3p, hsa-miR-21-5p, hsa-miR-6788-5p, hsa-miR-6799-5p, hsa-miR-6794-5p, hsa-miR-7112-5p, hsa-miR-1288-5p, hsa-miR-6883-5p, hsa-miR-6870-5p, hsa-miR-4779, hsa-miR-708-3p, hsa-miR-4528, hsa-miR-4716-3p, hsa-miR-5698, hsa-miR-6513-5p, hsa-miR-1273h-5p, hsa-miR-7977, hsa-miR-5584-5p, hsa-miR-3153, hsa-miR-3614-5p, hsa-miR-887-5p, hsa-miR-30c-2-3p,
hsa-miR-6739-5p, hsa-let-7a-5p, hsa-miR-3689a-3p, hsa-miR-6779-5p, hsa-miR-6825-5p, hsa-miR-7111-5p, hsa-miR-765, hsa-miR-3913-5p, hsa-miR-7108-5p, hsa-miR-3689b-3p, hsa-miR-6797-5p, hsa-miR-382-3p, hsa-miR-450a-1-3p, hsa-miR-383-3p, hsa-miR-5739, hsa-miR-4723-5p, hsa-miR-4474-3p, hsa-miR-6785-5p, hsa-miR-30b-3p, hsa-miR-6780a-5p, hsa-miR-1249-5p, hsa-miR-7106-5p, hsa-miR-6500-3p, hsa-miR-6733-5p, hsa-miR-7846-3p,
hsa-miR-590-5p, hsa-miR-4728-5p, hsa-miR-7158-3p, hsa-miR-3689c
